Disease: peroxisome biogenesis disorder 7A
Species: Xenopus laevis
Database: Alliance of Genome Resources disease annotations
Description: A Zellweger syndrome that has material basis in homozygous or compound heterozygous mutation in the PEX26 gene on chromosome 22q11.
Identifier: DOID:0080482
Synonyms: PBD7A; peroxisome biogenesis disorder 7A (Zellweger)
Parent terms: is a peroxisomal biogenesis disorder; is a Zellweger syndrome
Evidence codes: IEA electronic annotation

Associated genes (1):
- pex26.L (peroxisomal biogenesis factor 26 L homeolog): implicated via orthology, IEA based on PEX26 (Hsa)
